Organism: Xenopus tropicalis
Source: Alliance of Genome Resources disease annotations
Evidence codes: IEA electronic annotation

Associated genes (1):
- kdelr2 (KDEL endoplasmic reticulum protein retention receptor 2): implicated via orthology, IEA based on KDELR2 (Hsa)

Disease: osteogenesis imperfecta type 21
An osteogenesis imperfecta characterized by multiple fractures that often occur after minor trauma, disproportionate short stature, and scoliosis that has material basis in homozygous or compound heterozygous mutation in KDELR2 on chromosome 7p22.1.
Identifier: DOID:0112201
Synonyms: OI21; osteogenesis imperfecta type XXI
Parent terms: is a autosomal recessive disease; is a osteogenesis imperfecta
